Organism: Homo sapiens
Source: Probes & Drugs

Targets (6):
- AMPC: biochemical pActivity 5.35
- CYP2C9 (cytochrome P450 family 2 subfamily C member 9): biochemical pActivity 4.75
- CYP3A4 (cytochrome P450 family 3 subfamily A member 4): biochemical pActivity 4.6
- KMT2A (lysine methyltransferase 2A): biochemical pActivity 4.6
- MEN1 (menin 1): biochemical pActivity 4.6
- TGR: biochemical pActivity 6.85

Compound: PD228456
